embryonic placenta development
Canis lupus familiaris, Gene Ontology annotations

The embryonically driven process whose specific outcome is the progression of the placenta over time, from its formation to the mature structure. The placenta is an organ of metabolic interchange between fetus and mother, partly of embryonic origin and partly of maternal origin.

Identifier: GO:0001892
Synonyms: fetal placenta development
Parent terms: is a embryonic organ development; part of in utero embryonic development; part of placenta development
Child terms with annotated genes: embryonic placenta morphogenesis (1); cell differentiation involved in embryonic placenta development (5); labyrinthine layer development (2)
Aspect: biological process
Evidence codes: IEA electronic annotation; ISS sequence or structural similarity

Genes annotated directly (3):
- PDGFB (platelet derived growth factor subunit B): involved in, ISS
- TFEB (transcription factor EB): involved in, IEA
- TAF10 (TATA-box binding protein associated factor 10): involved in, IEA

Further genes annotated to more specific terms (7):
BMP7 SOX15 PLK4 GCM1 E2F8 E2F7 HEY2
